# Nf-YA (Nuclear factor Y-box A)

Organism: Drosophila melanogaster
Source: TFLink, small- and large-scale evidence

Targets (1):
- sev (sevenless)
